GO0021675 nerve development
Rattus norvegicus, miEAA, miRWalk GO mature

microRNAs (4):
rno-let-7d-5p, rno-miR-134-5p, rno-miR-124-3p, rno-miR-376b-5p
